# dorsal spinal cord development

Organism: Gallus gallus
Source: Gene Ontology annotations
Aspect: biological process
Evidence codes: IBA biological aspect of ancestor; IDA direct assay; IEA electronic annotation; IEP expression pattern; IMP mutant phenotype

The process whose specific outcome is the progression of the dorsal region of the spinal cord over time, from its formation to the mature structure. The dorsal region of the mature spinal cord contains neurons that process and relay sensory input.

Genes annotated directly (4):
- DAAM2 (dishevelled associated activator of morphogenesis 2): involved in, IMP PMID:22227309
- DRAXIN (dorsal inhibitory axon guidance protein): involved in, IDA PMID:19150847; IBA; IEA
- GDNF (glial cell derived neurotrophic factor): involved in, IEA
- PROX1 (prospero homeobox 1): involved in, IEP PMID:11789987

Further genes annotated to more specific terms (3):
- SMAD6 (SMAD family member 6)
- LHX1 (LIM homeobox 1)
- LHX5 (LIM homeobox 5)

Identifier: GO:0021516
Parent terms: is a animal gross anatomical part developmental process; part of spinal cord development
Child terms with annotated genes: spinal cord association neuron differentiation (2); regulation of cell proliferation in dorsal spinal cord (1)
